Organism: Homo sapiens
Source: Harmonizome
Phenotype-causing gene mutations of human phenotypes from disease knowledgebases

## multiple palmar creases
The presence of multiple creases on the palm of the hand (more than the normal three major creases (distal transverse crease, proximal transverse crease, and thenar crease). (Human Phenotype Ontology, HP_0006114)
Genes: BRAF

## decreased testosterone in males
Genes: SLC39A4

## absent earlobe
Absence of fleshy non-cartilaginous tissue inferior to the tragus and incisura. (Human Phenotype Ontology, HP_0000387)
Genes: COL3A1, ESCO2

## spinal deformities
Genes: GDAP1, MGME1

## aplasia of the testes
Absence of the testes. (Human Phenotype Ontology, HP_0010469)
Genes: GDF6

## intractable diarrhea
Genes: C5, EPCAM, ITGA6, ITGB4, SKIC3

## diffuse white matter abnormalities
This finding is demonstrated by cerebral computer tomography or magnetic resonance imaging. (Human Phenotype Ontology, HP_0007204)
Genes: HTRA1

## generalized muscular appearance from birth
Genes: AGPAT2, BSCL2

## tracheal calcification
Genes: DDR2, EBP, LBR

## reduced number of intrahepatic bile ducts
The presence of reduced numbers of intrahepatic bile duct than normal. (Human Phenotype Ontology, HP_0006571)
Genes: JAG1

## epicanthus inversus
A fold of skin starting at or just below the medial aspect of the lower lid and arching upward to cover, extend in front of and lateral to the medial canthus. (Human Phenotype Ontology, HP_0000537)
Genes: COLEC11, FOXL2, MASP1, PEX6

## non-caseating epithelioid cell granulomatosis
The presence of multiple epithelioid cell granulomas consist of highly differentiated mononuclear phagocytes (epithelioid cells and giant cells) and lymphocytes, not exhibiting caseation (a form of necrosis in which the tissue changes into a dry, amorphous mass said to resemble cheese). (Human Phenotype Ontology, HP_0012220)
Genes: NOD2

## loss of eyelashes
This term refers to the loss of eyelashes that were previously present. (Human Phenotype Ontology, HP_0011457)
Genes: UROS

## distal ulnar hypoplasia
Underdevelopment of the distal portion of the ulna. (Human Phenotype Ontology, HP_0005033)
Genes: SCARF2

## decreased plasma total carnitine
A decreased concentration of total carnitine in the blood. (Human Phenotype Ontology, HP_0011936)
Genes: CPT2

## decreased number of cd8+ t cells
A decreased count of circulating CD8-positive, alpha-beta regulatory T cells. (Human Phenotype Ontology, HP_0005415)
Genes: CD8A, IL2RG, WIPF1

## benign genitourinary tract neoplasm
A non-malignant neoplasm of the genitourinary system. (Human Phenotype Ontology, HP_0006778)
Genes: MLH1, MSH2

## wide distal femoral metaphysis
Increased width of the distal part of the shaft (metaphysis) of the femur. (Human Phenotype Ontology, HP_0006387)
Genes: SETBP1

## abnormal pelvis bone ossification
An abnormality of the formation and mineralization of any bone of the bony pelvis. (Human Phenotype Ontology, HP_0009106)
Genes: COL2A1, GSC, LBR, RUNX2

## short phalanx of hallux
Underdevelopment (hypoplasia) of a phalanx of big toe. (Human Phenotype Ontology, HP_0010111)
Genes: IHH

## short nasal septum
Reduced superior to inferior length of the nasal septum. (Human Phenotype Ontology, HP_0000420)
Genes: ARSL, TFAP2A

## juvenile cataract
A type of cataract that is not apparent at birth but that arises in childhood or adolescence. (Human Phenotype Ontology, HP_0001118)
Genes: NF2, RECQL4

## abnormality of the internal auditory canal
An abnormality of the Internal acoustic meatus, i.e., of the canal in the petrous part of the temporal bone through which the cranial nerve VII and cranial nerve VIII traverse. (Human Phenotype Ontology, HP_0011384)
Genes: EYA1, POU3F4

## shortening of all phalanges of fingers
Abnormal reduction in length affecting all phalanges. (Human Phenotype Ontology, HP_0011910)
Genes: SOX9

## peripheral arterial disease
Genes: ABCC6, AGXT, APOE, ELN

## long coccyx
Genes: TRPV4

## abnormality of the lacrimal punctum
An abnormality of the lacrimal punctum, an opening on the eyelid close to the medial canthus that drains tears from the conjunctival sac into the lacrimal duct in the same eyelid. (Human Phenotype Ontology, HP_0011479)
Genes: FGF10, FGFR2, FGFR3, TP63, UBR1

## large beaked nose
Genes: ASPH, CEP152, ERCC2

## aplasia of the inferior half of the cerebellar vermis
Genes: WDR81

## dilated vestibule of the inner ear
Dilatation of the vestibule of the inner ear. (Human Phenotype Ontology, HP_0011379)
Genes: SOX10


Collection: HPO Gene-Disease Associations
